Organism: Rattus norvegicus
Source: Gene Ontology annotations
Aspect: molecular function
Evidence codes: ISO sequence orthology

Genes annotated directly (1):
- Gc (vitamin D binding protein): enables, ISO

GO term: calcidiol binding
Binding to calcidiol.
Identifier: GO:1902118
Synonyms: 25(OH)D3 binding; 25-hydroxycholecalciferol binding; 25-hydroxyvitamin D3 binding; 25OHD3 binding; calcifediol binding
Parent terms: is a D3 vitamins binding
